# Dentin Formation Disruption

Organism: Homo sapiens
Source: Enrichr library Elsevier Pathway Collection
Set type: genes taking part in a curated pathway
Resource: http://www.transgene.ru/disease-pathways/

Genes (33):
- BARX1 (BARX homeobox 1)
- BGLAP (bone gamma-carboxyglutamate protein)
- BMP2 (bone morphogenetic protein 2)
- BMP4 (bone morphogenetic protein 4)
- BMP7 (bone morphogenetic protein 7)
- BMPR1A (bone morphogenetic protein receptor type 1A)
- DMP1 (dentin matrix acidic phosphoprotein 1)
- DSPP (dentin sialophosphoprotein)
- EDA (ectodysplasin A)
- EDA2R (ectodysplasin A2 receptor)
- EDAR (ectodysplasin A receptor)
- EDARADD (EDAR associated via death domain)
- FGF8 (fibroblast growth factor 8)
- FGF9 (fibroblast growth factor 9)
- FGFR2 (fibroblast growth factor receptor 2)
- ITPR1 (inositol 1,4,5-trisphosphate receptor type 1)
- MAP2K1 (mitogen-activated protein kinase kinase 1)
- MAP2K2 (mitogen-activated protein kinase kinase 2)
- MAP3K1 (mitogen-activated protein kinase kinase kinase 1)
- MAPK1 (mitogen-activated protein kinase 1)
- MAPK3 (mitogen-activated protein kinase 3)
- MSX1 (msh homeobox 1)
- PLCG1 (phospholipase C gamma 1)
- RAF1 (Raf-1 proto-oncogene, serine/threonine kinase)
- RASGRF1 (Ras protein specific guanine nucleotide releasing factor 1)
- RUNX2 (RUNX family transcription factor 2)
- SMAD1 (SMAD family member 1)
- SMAD4 (SMAD family member 4)
- SMAD5 (SMAD family member 5)
- SMAD9 (SMAD family member 9)
- SPP1 (secreted phosphoprotein 1)
- TRAF2 (TNF receptor associated factor 2)
- TRAF6 (TNF receptor associated factor 6)
